Transcription factor: PROX2 (prospero homeobox 2)
Species: Homo sapiens
Database: ChEA3, Enrichr query co-occurrence library
Content: the 300 genes that most often appear with the factor in gene lists submitted for enrichment analysis

Co-occurring genes (299):
LGALS12, CHD6, CXCL10, BHLHE40, EGR1, PXDN, FOS, SERPINB8, TINAGL1, AURKB, PTP4A3, HOOK1, FZD9, CACNA1A, VSIG2, MELTF, PLPPR3, PDPK1, HECA, CHEK2, SOAT2, HOOK3, COLEC11, PBX1, LHFPL3,
TRPM2, FANCA, NCOA3, HHAT, CADPS2, HOOK2, MRTFA, HYAL1, SORBS1, RGS18, CPA4, LPAR1, CELSR1, LRIG1, CXCR4, GDF15, PTGS2, CTDSP2, IFIT3, PHACTR1, SYNE2, THBS1, MAP2K6, ITM2C, FGFR1,
ATXN1, ATF3, POPDC1, ZFHX3, AVIL, DPYSL2, RSAD2, EFNA2, RASGRP1, FMO4, KCNMB3, SLC7A11, JUN, PCDHB16, DLEC1, ARID5B, SYNPO, DDR2, SGK3, TRAF3, ABCG2, FEM1C, SYNE1, EGR3, PDZD2,
CIITA, NR4A3, FZD7, ETV5, CLMN, FOSB, SRGAP1, ARHGAP42, VASH2, NEB, RUNX1T1, MLF2, SGK1, CHN2, EGR2, RIPOR2, KIF26B, NFIA, DMTF1, PCDHGA5, NAPSA, SLC16A10, MYB, DIO2, CDKN1A,
FAT4, CORO2A, TET1, BCL11B, SLC15A3, SEMA4D, IGFBP4, DNPEP, GASK1B, DACH1, KCNN3, CYP21A2, TTN, FMN1, MED12L, CACNA2D3, EFNA5, ARID3B, NR5A2, BMF, CPAMD8, RYR1, PMEL, DUSP12, XK,
KCNJ2, DUSP5, NR4A2, MOCOS, GREB1, VEGFA, MMP25, C1QTNF1, RPS6KL1, NFATC4, NRP1, ESR1, PAPLN, LGALSL, STAG3, CD44, PLXNA4, SLC4A8, ANXA9, MAML3, RASL11B, MTUS1, LMO7, CHAC1, SALL4,
FHDC1, ADH7, LOXL2, DHX8, CDK18, S100G, SLC46A3, ANK1, GUCY1A2, ADAMTS6, BCL6, NGFR, CNKSR3, NAV2, NR3C2, SCML4, LIN28B, ZFP36L1, TGFB3, GPR68, SAMD12, SH3PXD2A, SEMA4B, NPPC, PROX1,
ID3, NLRP6, RGMA, CACNB2, PRKCSH, PTPRD, RASGEF1A, MPP2, PKN1, IGSF6, RORA, PLXNC1, FOXJ1, RHOB, PGF, SOX4, MYH11, LDHD, BSN, BCL9L, FXYD6, RARB, PPL, NRXN1, ABCB1,
ELOVL6, MKI67, ANGPT2, PDE7B, PPM1E, OSER1, EGLN3, GCNT2, PCSK1, STAB1, SLC7A8, SMIM29, ADAMTSL4, SYNE3, LRP8, ANK3, COBL, PPP1R1B, ASB2, FILIP1L, PMEPA1, SYT2, KIF5C, MAN1C1, TTC28,
GPRC5B, GPM6B, FOXN3, PRKAR2B, ZBTB20, POLR2D, CLDN10, NR5A1, PDE1C, PPP1R3B, SORL1, SPOCK2, AHR, LTBP3, GCNT4, DEPDC1B, SATB1, ANGPTL4, AHNAK, BCL2, ATP8B4, GATA3, FOSL2, FBF1, SOX6,
PLEKHB1, KLF2, CYRIA, AKAP5, ST6GAL1, SERPINE1, MME, RAPGEF4, BACH2, KLF4, PRDM1, TOB1, ABAT, NCAM2, TIAM1, C3, SMAD7, IL15RA, NR4A1, GPNMB, KRT80, SLC22A23, NNAT, TNFSF10, TXNIP,
SLC2A3, NLRC5, ACP3, CDH23, ANKS1B, ELMO1, MEF2C, RUNX1, GABBR1, ABLIM1, KDR, DHX15, KDM6B, TNS1, ANGPTL2, CREB3L1, KIT, OAS3, AMZ1, TENM4, ANPEP, CRABP1, UNC79, SLURP1
